Organism: Escherichia coli K-12
Source: Gene Ontology annotations
Aspect: biological process
Evidence codes: IBA biological aspect of ancestor; IDA direct assay; IEA electronic annotation; IGI genetic interaction; IMP mutant phenotype; NAS non-traceable author statement

Genes annotated directly (19):
- dam (DNA adenine methyltransferase): acts upstream of or within, IMP PMID:3891329; IMP PMID:3891330
- dnaE (DNA polymerase III subunit alpha): involved in, NAS PMID:7574479
- dnaN (beta sliding clamp): involved in, NAS PMID:7574479
- dnaQ (DNA polymerase III subunit epsilon): involved in, NAS PMID:7574479
- dnaT (primosomal protein DnaT): acts upstream of or within, IMP PMID:363684 | involved in, IEA
- DnaX-tau: involved in, IDA PMID:8702922
- holA (DNA polymerase III subunit delta): acts upstream of or within, IDA PMID:10924523 | involved in, NAS PMID:7574479; IBA
- holB (DNA polymerase III subunit delta'): acts upstream of or within, IDA PMID:15364574 | involved in, NAS PMID:7574479; IBA
- holC (DNA polymerase III subunit chi): involved in, NAS PMID:7574479
- holD (DNA polymerase III subunit psi): involved in, NAS PMID:7574479
- holE (DNA polymerase III subunit theta): involved in, NAS PMID:7574479
- polA (DNA polymerase I): acts upstream of or within, IDA PMID:6262323 | involved in, IEA
- polB (DNA polymerase II): acts upstream of or within, IMP PMID:10430924
- priA (primosomal protein N'): acts upstream of or within, IDA PMID:10097074
- priC: acts upstream of or within, IMP PMID:10835375
- rarA (replication-associated recombination protein A): acts upstream of or within, IGI with recA PMID:15743409; IGI with dnaE PMID:17641684 | involved in, IBA
- recD (exodeoxyribonuclease V subunit RecD): involved in, IBA
- ssb (ssDNA-binding protein): involved in, NAS PMID:10932248
- topB (DNA topoisomerase III): acts upstream of or within, IDA PMID:18570879

Genes annotated directly: involved in, IEA (5):
dinB, gyrA, gyrB, priB, ygdG

Complexes and other annotated entities (2):
- DNA polymerase III holoenzyme complex: involved in, NAS PMID:7574479
- SSB single-stranded DNA binding complex: involved in, NAS PMID:10932248

Further genes annotated to more specific terms (19):
dnaA, dnaB, dnaC, dnaG, exoX, hupA, hupB, mutL, recG, rep, rnhB, rnt, ruvC, sbcB, sbcC, sbcD, tus, uvrD, ydaV

GO term: DNA-templated DNA replication
A DNA replication process that uses parental DNA as a template for the DNA-dependent DNA polymerases that synthesize the new strands.
Identifier: GO:0006261
Synonyms: DNA-dependent DNA replication
Parent terms: is a DNA replication
Child terms with annotated genes: DNA replication, synthesis of primer (8); DNA replication initiation (10); DNA strand elongation involved in DNA replication (6); DNA replication termination (4); cell cycle DNA replication (3); DNA-templated DNA replication maintenance of fidelity (18); rolling circle DNA replication (1)
